Set: PMC3413411 F1
Species: Homo sapiens
Database: Enrichr library PFOCR Pathways 2023
Study: PMC3413411
Set type: genes read from a pathway figure of a published paper
Resource: https://pfocr.wikipathways.org/

Genes (10):
- DEPTOR (DEP domain containing MTOR interacting protein)
- IRS1 (insulin receptor substrate 1)
- MLST8 (MTOR associated protein MLST8)
- MTOR (mechanistic target of rapamycin kinase)
- PDK1 (pyruvate dehydrogenase kinase 1)
- PTEN (phosphatase and tensin homolog)
- RHEB (Ras homolog, mTORC1 binding)
- RICTOR (RPTOR independent companion of MTOR complex 2)
- SGK1 (serum/glucocorticoid regulated kinase 1)
- TSC1 (TSC complex subunit 1)
